# lipid homeostasis (GO:0055088)

Organism: Caenorhabditis elegans
Source: WormEnrichr library GO Biological Process GeneRIF
Set type: genes linked to the term through PubMed papers that mention both

Genes (15):
- acs-4 (long-chain-fatty-acid--CoA ligase)
- atgl-1 (PNPLA domain-containing protein;Patatin-like phospholipase domain-containing protein atgl-1)
- C30F12.4 (LITAF domain-containing protein)
- daf-16 (Forkhead box protein O)
- gspd-1 (Glucose-6-phosphate 1-dehydrogenase)
- ipla-1 (Intracellular phospholipase A1)
- ire-1 (Serine/threonine-protein kinase;non-specific serine/threonine protein kinase)
- lid-1 (AB hydrolase-1 domain-containing protein;Abhydrolase domain-containing protein lid-1)
- mafr-1 (Repressor of RNA polymerase III transcription MAF1)
- skn-1 (BZIP domain-containing protein;Protein skinhead-1)
- sur-7 (SUppressor of activated let-60 Ras)
- tcer-1 (Transcription elongation regulator 1;WW domain-containing protein)
- trx-1 (Thioredoxin-1)
- unc-43 (Calcium/calmodulin-dependent protein kinase II association-domain domain-containing protein;Calcium/calmodulin-dependent protein kinase type II)
- xbp-1 (X-box-binding protein 1)
